Organism: Homo sapiens
Source: ChEA3 tissue library, upper GI
Content: genes co-expressed with the factor in samples of this tissue

Co-expressed genes (300):
RP3-354N19.3, ZNF652, BANF1P3, VEZF1P1, RUBCN, RP5-972B16.2, YME1L1P1, BDH2P1, RP5-1119A7.11, RP11-261C10.8, DYNLL1P3, AP000654.5, IGHV3-13, CTAGE9, DNAJC19P9, OPN1SW, FKBP4P6, SAMD13, RP11-972K6.1, ASIP, RP11-1217F2.9, CSNK2A3, FZD9, PCDHGC5, VDAC1P4,
ARPC3P1, MCM9, PGAM4, RP11-320L11.2, COX20P1, ISM1, RP11-760D2.13, SYT6, KIAA1217, PLCXD3, RP11-544O24.2, GALNT8, GRIK3, POLRMTP1, RAB43P1, ONECUT1, LIPJ, YWHAZP3, ZFAND3, CTD-2192J16.24, FBXL14, SLC1A7, RP11-64B16.2, ZNF322P1, DENND2D,
TM2D1, RP11-849F2.10, SUDS3P1, IGHV3-73, RTL1, KRT8P39, HRCT1, USP44, AC108059.1, RP11-667F9.1, C11orf71, PNRC2P1, TNFSF13B, RP11-128B16.5, CRISP1, RP11-252O18.3, OTP, TRIM71, RPS17P14, RP11-231C18.3, RP11-407N8.4, NPFFR2, RP11-760D2.7, HNRNPCL1, TNFSF12-TNFSF13,
CHIA, AC000081.2, RP11-35D5.4, MTCO3P22, NRROS, NLRP14, MTCYBP18, LRTM2, CLEC4G, RP11-560I19.2, ACTMAP, ANKRD34C, OR7E59P, SLC30A9, RPL7P17, C2orf69, ARHGEF37, DGCR8, C1QTNF8, RP11-57C19.6, AC017078.1, INSRR, LRRC37A12P, SLCO1B7, RP11-83M16.4,
ANKRD44, SUPT5H, INMT, CASZ1, PPP1R36, DCLRE1A, FDPSP3, ANKRD30BP1, TMEM132E, VN1R31P, RP4-604A21.1, SPATA25, C10orf53, PACRG, PLAAT5, CTD-2192J16.20, PNPLA6, CTB-2L9.1, EEF1GP1, AC068522.4, RPL7P21, KLK2, CTD-2014B16.2, CYP51A1P2, RP11-357G3.2,
KCNK2, CUL2, RP11-51L5.7, DPYSL4, AC005534.6, KL, RPL26P30, CHD7, PLCL1, NIFKP7, AC093107.7, TATDN2P2, ELAPOR1, RP11-298A10.1, CDK18, GRIA1, ZPBP, FCF1P7, PLPP6, HIGD1A, NXF3, RPL24P7, POU2AF2, FEM1B, SLC12A1,
SSX2, CDON, C9orf153, TPSD1, SLC35G1, DPP9, KRT18P4, NXPH3, RP11-234N17.1, RP3-466I7.1, CSKMT, MTCO1P2, CHRDL2, CALHM3, PEX5L, PCDHGA12, SLC5A4P1, MT1JP, H2BP1, NEDD8-MDP1, WDR38, HOXD1, SSX2B, C19orf44, RP11-534L20.4,
PTGIS, CMA1, SHISAL2B, RYR2, MECP2, OSR2, ENOX2, RP11-701H24.9, PEBP4, RP11-709P2.1, KBTBD3, TFAP2B, MCF2, FUOM, KLHL35, RP11-615I16.1, ZBTB44, STIMATE, AC090154.1, PLEKHG1, IGHV3-66, IL6STP1, CCDC9B, RP11-6B6.3, TNRC18P3,
TMC5, ZHX3, RAB5A, RP11-44F14.1, GP5, ARFGEF3, RP11-872D17.8, QPCTL, METTL24, RP11-691N7.6, KCNAB2, TEKT3, C19orf48P, DCLK1, LILRA4, RFPL3S, TBC1D16, MSTO2P, PLEKHH1, RPL4P5, LCA5L, PLEKHG4B, AC019109.1, KCNH3, RP11-162P23.2,
FAM181A, IL13RA1, IGHV3-74, AL049829.1, ADCY9, SLC8A2, RB1CC1, CCAR1, DDX39B, NPNT, RIN2, RASSF3, GATA2, KCNH7, IGHD, FBF1, RNF180, ID4, AL596220.1, MTSS1, SIAE, RBMX, TXNDC2, SGK1, FEM1C,
MAGED4, FZD7, NRTN, GFPT2, KDM5B, CEP68, C1orf87, SPRED2, ADGRF5, RPL5P1, LRRC31, EPB41L4B, TMEM200C, EIF4A2, HNRNPKP4, UBE2Q2P6, MS4A5, RP11-397E7.1, CCNL1, MTND6P3, ACTN2, MICOS10-NBL1, GPR135, RP5-862P8.2, TIPE3,
NPTX1, MARF1, ATXN7L3B, EPAS1, KIAA0232, FAIM2, GRIA3, SLC30A3, KLF9, TEK, ZNF551, CCDC78, HMGB1P45, GLRA3, NRAP, TRO, CTSG, NOP56, MYPN, PEX16, TLE5, RP11-248J23.5, TLNRD1, HES7, ZNF75A

Transcription factor: ZBTB18 (zinc finger and BTB domain containing 18)
